hereditary spastic paraplegia 30B
Mus musculus, Alliance of Genome Resources disease annotations

A hereditary spastic paraplegia 30 that has material basis in homozygous mutation in the KIF1A gene on chromosome 2q37.

Identifier: DOID:0070646
Synonyms: autosomal recessive spastic paraplegia 30; autosomal recessive spastic paraplegia 30B; SPG30B
Parent terms: is a autosomal recessive disease; is a hereditary spastic paraplegia 30
Evidence codes: IEA electronic annotation

Associated genes (1):
- Kif1a (kinesin family member 1A): implicated via orthology, IEA based on KIF1A (Hsa)
